# RLF (RLF zinc finger)

Organism: Homo sapiens
Source: ChEA3 tissue library, muscle
Content: genes co-expressed with the factor in samples of this tissue

Co-expressed genes (300):
ZNF451, ZNF292, RSBN1, RLIM, SBNO1, CCNT1, ZNF654, KDM5A, ZNF644, ZZZ3, ATF2, PHF3, PIKFYVE, BRAF, ARHGAP5, RBM27, WAPL, NUFIP2, KDM4C, PHIP, OTULIN, ZNF148, LEMD3, ZNF805, CTDSPL2,
DCP2, AHCTF1, LCORL, TNKS, RAPGEF6, ARID4B, ATAD2B, CEP192, SMCHD1, ZNF12, SENP5, PTAR1, ZBTB10, DMXL1, NUP58, ITCH, ANKRD17, ZNF484, MKLN1, MAP3K2, RO60, BRWD3, PPP6R3, CEP97, ERCC6L2,
ATP11B, BBX, UBR5, RNF169, ALMS1, USP34, GDAP2, NPAT, RBAK, INTS2, POMK, DENND4C, TLK2, NBAS, VPS54, GAPVD1, LTN1, ZNF460, WDFY3, BIRC6, CDK13, UBXN7, CEP295, SP3, CHD1,
ARFGEF1, POU2F1, HEATR5B, ARID2, ZBTB11, ZBED6, BDP1, RBM15, CCNT2, PAPOLG, SPICE1, SLK, TRIM33, LIN7C, TRPM7, AQR, KDM3A, SUDS3, MAGI3, ZDBF2, RANBP2, LRP6, VCPIP1, TBL1XR1, XRN1,
USP37, AFF4, BRWD1, ZBTB35, PKN2, SETX, COG3, CHD9, MGA, ARRDC3, FUBP1, ZNF417, CHD6, SENP6, AL109923.1, ARFGEF2, BACH1, LNPK, SWT1, YEATS2, ZNF800, TET2, CENPC, ATM, PPP4R2,
PDS5B, BLTP3B, ZMYM4, ZMYM2, RICTOR, RNF19A, JMJD1C, MALT1, CPLANE1, SCLT1, ZNF510, MLH3, VIRMA, HELZ, PIK3C3, SMU1, TOR1AIP2, KMT2E, TENT2, NF1, DDX6, ZNF121, ZDHHC17, RRP8, PDS5A,
NIPBL, TRIP12, SKIL, FNDC3A, KLHL11, SNAPC3, FNIP1, CRLF3, TASOR2, MON2, BTAF1, ZNF614, MIB1, TMEM33, ZFYVE16, TET1, TASOR, GPBP1, MIER3, USP3, TPR, FBXO38, RAB3GAP2, MPHOSPH9, CHD8,
LCOR, DICER1, ZNF84, MED13, PDZD8, ZNF254, DOP1A, LIN54, ZFP30, SMAD5, NBEAL1, ZC3H11A, PWWP2A, RBM12B, LARP4, ATP7A, UBR1, SETD2, USP9X, SPG11, WDR33, POLK, UIMC1, R3HCC1L, ZNF638,
ZNF227, GAN, LRBA, USP32, CLOCK, INTS6, ZNF81, MYO9A, FANCM, MED13L, TAOK1, INVS, ZNF207, FOXN2, ERBIN, PARP8, ZNF606, BOD1L1, HMBOX1, REST, MSH3, MARCHF7, ARHGEF12, YOD1, RSF1,
AC092881.1, RFX3, RP11-437B10.1, ANKRD36, SCAF11, SYDE2, ICE1, ATR, AFG2A, PCF11, ETNK1, PCNX1, ZFX, PPP1R12A, ZNF548, PPP1R15B, ATRX, PRR14L, RB1CC1, BARD1, RTTN, ZBTB41, ZNF160, ZBTB34, NSD3,
KLHL15, ZNF770, PLEKHA3, SMAD4, RBM39, CREBRF, TOPORS, SF3B1, CREB1, CRYBG3, CACUL1, ZNF136, HIPK1, SREK1, ARIH1, NAA15, NUP98, DIP2B, LMBR1, ZNF264, PRKDC, G3BP1, PIK3CA, AGO3, RESF1,
RP11-449H3.3, MAP4K3, UBA6, NFXL1, SMC5, SPAG9, GPATCH2L, FOCAD, RELCH, PTEN, PRMT9, CNOT1, QSER1, SLC2A3, RBBP5, EBLN2, KAT6A, MLLT10, POFUT4, PIK3R4, ZBTB37, USPL1, PRELID2, GNA13, PHC3
